GO term: oxidoreductase activity, acting on the CH-NH group of donors, oxygen as acceptor
Species: Escherichia coli K-12
Database: Gene Ontology annotations
Description: Catalysis of an oxidation-reduction (redox) reaction in which a CH-NH group acts as a hydrogen or electron donor and reduces oxygen.
Identifier: GO:0016647
Parent terms: is a oxidoreductase activity, acting on the CH-NH group of donors
Child terms with annotated genes: N-methyl-L-amino-acid oxidase activity (1)
Aspect: molecular function
Evidence codes: IEA electronic annotation

Genes annotated directly (1):
- solA (N-methyl-L-tryptophan oxidase): enables, IEA
